Organism: Saccharomyces cerevisiae S288C
Source: Gene Ontology annotations
Aspect: biological process
Evidence codes: IBA biological aspect of ancestor; IDA direct assay; IGI genetic interaction; IMP mutant phenotype; NAS non-traceable author statement

Genes annotated directly (10):
- POL2 (DNA polymerase epsilon catalytic subunit): involved in, IMP PMID:9792727
- MEC3 (Mec3p): involved in, IBA
- DNA2 (bifunctional ATP-dependent DNA helicase/ssDNA endodeoxyribonuclease DNA2): involved in, IGI with TEL1, DDC1 PMID:23355394
- CDC7 (serine/threonine protein kinase CDC7): involved in, IDA PMID:17018296; IGI with MCM5 PMID:18372119
- DBF4 (protein serine/threonine kinase activating protein DBF4): involved in, IDA PMID:17018296; IGI with MCM5 PMID:18372119
- RAD24 (Rad24p): involved in, IBA
- SLD3 (Sld3p): involved in, NAS PMID:17167417
- MRC1 (chromatin-modulating protein MRC1): involved in, IBA
- SLD2 (Sld2p): involved in, IMP PMID:10097122; NAS PMID:17167417
- DPB11 (protein kinase activating protein DPB11): involved in, NAS PMID:17167417; IBA

Complexes and other annotated entities (2):
- DBF4-dependent CDC7 kinase complex: involved in, IDA PMID:17018296
- DPB11-SLD3-SLD2 DNA replication complex: involved in, NAS PMID:17167417

GO term: mitotic DNA replication checkpoint signaling
A signal transduction process that contributes to a mitotic DNA replication checkpoint.
Identifier: GO:0033314
Synonyms: mitotic cell cycle DNA replication checkpoint; mitotic DNA replication checkpoint; S-M checkpoint; S-M DNA replication checkpoint; signal transduction involved in S-M checkpoint
Parent terms: is a DNA replication checkpoint signaling; is a mitotic DNA integrity checkpoint signaling; is a mitotic G2/M transition checkpoint
